# Bradykinesia

Organism: Homo sapiens
Source: Enrichr library DisGeNET
Set type: genes associated with a disease
Resource: https://www.disgenet.org

Genes (60):
APOD, APOE, ATP1A3, ATP6AP2, ATXN2, ATXN3, CCDC62, COASY, CSF1R, CYP1A2, DCTN1, DNAJC13, DNAJC6, DRD2, DRD4, EARS2, ECT, FBXO7, FMR1, FTL, GBA1, GCH1, GRIN2A, GRIN2B, HTR2C,
HTT, JPH3, LRRK2, MAPT, NQO1, NR4A2, OPRL1, PANK2, PARK7, PDE8B, PDGFB, PDGFRB, PINK1, PLA2G6, POLG, PPP1R1B, PRKAR1B, PRKN, PRKRA, PRNP, PTS, RGS2, SLC20A2, SLC30A10, SLC39A14,
SLC6A3, SNCA, SNCAIP, SOD2, SPR, SYNJ1, TBP, TH, TTC19, WDR45
